# TG(14:1(9Z)/22:5(7Z,10Z,13Z,16Z,19Z)/18:3(9Z,12Z,15Z))

Organism: Homo sapiens
Source: Harmonizome dataset HMDB Metabolites of Enzymes
Set type: metabolite
Association: protein-metabolite associations by manual literature curation
Measurement: association by literature curation

Genes (34):
APOC3 CEL PLB1 SLC27A1 MGLL APOE CPT2 APOB APOA5 LIPC APOA1 CPT1A CD36 P4HB MTTP MOGAT3 CES1 PNLIPRP1 PNLIPRP2 LPL LIPA MOGAT2 PNPLA3 LIPF DGAT1
LIPG DGAT2 CETP APOA4 PNLIP CPT1B PNPLA4 LIPE MOGAT1

Link: http://www.hmdb.ca/metabolites/HMDB48361
